OSR1 (odd-skipped related transcription factor 1)
Homo sapiens, ChEA3, ARCHS4 co-expression library

Content: the 300 genes whose expression follows the factor's most closely across public RNA-seq samples

Co-expressed genes (300):
MXRA8, IGFBP6, CD248, MRGPRF, EHD2, EFEMP2, FBLN2, CCDC80, PCOLCE, PTGIS, FBN1, COL6A2, CAVIN3, COL6A1, GAS6, VASN, ADGRA2, ADAM33, KANK2, LOXL1, SLIT3, DBET, OR7E90P, PODN, MFAP4,
PDGFRB, C1R, CDH11, CAVIN1, TWIST2, FBLN5, FSTL1, LAMB2, EMILIN1, MRC2, SRPX, LTBP1, ADAMTSL1, LTBP2, RECK, PTK7, CYBRD1, MMP2, SORBS3, ISLR, IGFBP4, PARVA, COL16A1, ITGBL1, DCN,
SERPINH1, DDR2, LOX, NID2, C1S, TIMP2, COL5A1, CREB3L1, PRRX1, CPXM2, HEG1, COL1A1, SYDE1, COL1A2, COL6A3, TGFB1I1, QSOX1, SNX33, RCN3, ZBTB47, FKBP10, EVC, SNAI2, TAGLN, RAB11FIP5,
LAMB1, COL12A1, LAMC1, PXDN, WNT2, FZD1, TRAM2, NT5E, FN1, FKBP9, COL3A1, TSPAN4, LAMA4, NBL1, THY1, SH3PXD2A, LOXL2, MYL9, NFATC4, BMP1, LRP1, PAMR1, EXT1, CLEC3B, DKK3,
JCAD, SOD3, CD151, MFGE8, ANO1, SSC5D, CLMP, CCN2, FAM187B, GREM1, CKAP4, ECM1, PRSS23, P3H3, PRRX2, FBLN1, MYO1C, FOXF1, MFAP5, HTRA3, GPX8, CEMIP, MXRA5, FRMD6, RRAS,
COL14A1, THBS2, CAV1, SCARF2, CTHRC1, PLOD1, FAM180A, KRT24, PDLIM7, SLC12A4, MYLK, FAM114A1, LPAR1, PRR30, VEGFC, ADAMTS2, LTBP4, AMOTL2, BGN, KDELR3, TRIM42, SMTN, COPZ2, KIF2B, ATP2B4,
IL1R1, ANGPTL2, MARVELD1, ITGB1, SPATA31A3, NIBAN2, TBC1D28, TBX18, MEDAG, GARIN5B, DKK2, COL5A2, CCN1, TNS2, TPM4, GARIN6, IGFBP5, TXNDC2, ACTL7B, PLPP3, SPATA31D1, CCDC188, MYOF, RARG, CFAP144P1,
CAPN2, TWSG1, CPZ, CRIM1, SPATA31F1, AFAP1, LGALS1, CALU, RHOC, TMEM119, GLT8D2, LRRC17, RNF151, HOMER2P2, ADAMTS1, C1QTNF1, PLAC9, TNXB, HSPB6, SIX1, SPARC, TCF21, SLC39A13, PLCD3, DNAJB8,
OLFML1, SPATA31A1, ACTN1, GARIN4, GARIN3, CD59, CLIC4, LAMA2, SELENOM, CTSK, OSR2, KIRREL1, CCN5, ELN, GALNT5, ANTXR1, GPC1, NFIC, MXRA7, CNOT12, AEBP1, RHBDF1, ACTRT2, PCDH18, GOLGA6D,
PALM2AKAP2, GOLGA6L7, CALD1, APCDD1L, OSMR, RTL8C, WNT5B, SPATA31D5P, FOXL1, MEOX2, CCDC185, THSD4, CHRM2, TGFBI, ADAM6, SPATA31C2, ZNF469, TPM2, GSN, DUSP21, IGFBP7, GOLGA2P6, LMNA, NID1, CFD,
DPT, TPPP2, ABL1, B3GNT9, ABI3BP, CLDN11, PRM3, OGN, GNG12, CERCAM, GOLGA6B, ACKR4, CTIF, AMOTL1, SPPL2C, SPATA3, ITGB5, MMP14, NUMBL, EMP1, CNN1, PCDHGB5, CRTAP, TUBB6, ARHGEF17,
LZTS2, TEAD3, GTF2IP12, DLC1, ZCCHC24, SHC1, H1-7, SRRM5, P4HA2, BDKRB2, RAB34, GOLGA6L10, PXDC1, EVX2, THBS3, CCDC54, GARIN1B, IGF2, COL13A1, ARSJ, CABS1, ADAMTS15, SPATA31D3, GAS1, FOXD1
